Organism: Homo sapiens
Source: Harmonizome dataset Pathway Commons Protein-Protein Interactions
Set type: interacting protein
Association: protein-protein associations from low-throughput or high-throughput protein-protein interaction data
Measurement: association by data aggregation

Genes (609):
GABARAPL2, ADAMTSL4, RPL3, DSP, ATP5F1A, PSMC4, RPL23, LRRC47, RPL12, GNL3, EIF5A2, NUDT1, SEC24C, CCT4, RBM14, RPL30, MSH6, EIF6, PPA1, GMPS, USP22, KHSRP, HSPH1, MPP2, RCC2,
HSPA4L, BCAS2, RPL27, XRCC5, SNRPD2, KEAP1, HNRNPK, SF3A1, TAF6L, TAF5L, KPNA2, GMDS, PPIA, PFN1, DOCK7, LYAR, DHX9, PPP2R2B, GAPDH, HNRNPDL, ZCCHC8, NCOA5, COA6, SYNCRIP, RPL18A,
KRT27, GMPPA, FLG2, PSMB1, SGF29, HAT1, AGO1, COXFA4, PURA, KRT9, C18orf32, ALDH3A2, ADAMTS14, HSP90AA2P, CNN3, RNMT, HP1BP3, HSP90AB1, SAFB, TRAP1, RPL31, SNRPC, PRKAR2A, ADAMTS4, RPL6,
HSPE1, HNRNPM, ZC3HAV1L, H1-0, IGF2BP1, RPS15A, ATP1A1, MAP4, PPP2R1A, NUP210, DHX57, ZNF510, RBBP4, RPS10, HNRNPUL2, SRRM2, HSPD1, TUBB2A, ACTB, CPSF6, KRT6C, RPS14, CPSF1, RPL8, C1QBP,
PPP2CA, ADAMTS10, HNRNPR, RBM28, RPS3, RASSF5, RBM15B, RPL19, NRF1, DYNC1H1, PCBD1, CIZ1, TADA1, DUT, SF3B1, SPTBN1, TUBB, GTF2I, TADA2B, TIA1, NXF1, ALDH1B1, ENO2, NUDT21, NKRF,
SND1, IRS4, YLPM1, SNRPB, LTV1, PLOD1, EWSR1, HSPA9, RPS8, DKC1, ATXN7L3, CSNK2A2, SNRNP70, NIP7, KRT71, AGO2, SEC24A, RCBTB1, HNRNPH3, DGAT2L7P, HNRNPL, APOBEC3B, KRT2, TIAL1, HNRNPA1,
RPL28, TPR, H2AC4, MYBBP1A, CHTOP, HNRNPA3, CCT7, RPL24, RPL15, ATG4A, RPF2, RPS16, YAE1, MARS1, RANBP6, PRKCZ, RBBP6, ATXN7L3B, PRKDC, GLA, EFTUD2, RPL23A, IGF2BP3, HSD17B4, MOV10,
ALB, CBR3, CCT5, MRPS11, YTHDC2, MAP1LC3A, SLC25A3, ILF3, OAT, CKB, AHCY, SSR4, KRT75, RBMX, RBMXL2, SPON1, SEMA5B, DARS1, PUF60, RPS25, GSTP1, SSB, SUPT3H, SLC25A5, PSME3,
PRDX2, AASDHPPT, RBM39, DNAJC7, ZC3H4, HSPA1B, ADAMTS15, EEF1G, KLHL12, SEC23A, TADA3, ZNF326, IQSEC1, H1-10, THBS2, EXOSC4, RPS2, RPL7A, RPL26L1, ACACA, RPL37A, HSDL2, PRPF19, GRWD1, HSPA6,
SEMA5A, DDX5, MAP1B, ERH, ADAMTS12, LSM2, CSNK2A1, DNAJC10, MDH2, SERBP1, EXOSC10, DAP3, MCM3, CCT6A, PRDX1, MTREX, RPS13, TUBA1C, RRS1, LGALS3BP, RPS18, GPC6, RPL4, IQGAP2, PTBP1,
MAT2A, GART, CUL3, KRT13, PRH2, U2AF1, RPL10, ADAMTSL5, CDC5L, WBP2, THOC6, G3BP1, CHD4, RPL13, TRRAP, ZNF638, PRKAA1, GRB2, NONO, SRRT, DHX30, SNRPA, XRCC6, GFAP, ADAMTS13,
ACTA2, PABPC4, RO60, ADAMTS2, C8orf33, SLC25A6, RPL18, H2BC21, SEC23B, SDHA, TRIM28, KRT1, SAFB2, FOXK2, POLR1A, PDHB, MRPS22, TNRC6B, IPO5, HNRNPD, ARG1, DDX17, ENY2, TUBB4B, MAP1S,
RPS23, GRSF1, HSP90B1, STK4, RBM15, YWHAE, SLK, MAP1A, LARP1, TEX10, H4C6, NUCLEOLIN, NCOA7, TPI1, EXOSC1, DDX24, CTSA, EXOSC2, KRT24, ATP1A2, SUPT20H, SRSF4, NAP1L1, EPRS1, RPS7,
MYO1B, RPL14, THSD4, NFKB1, MAP7D1, EXOSC9, U2AF2, RPLP2, UBE2L3, BAG4, CCT8, CLTC, ADAMTS5, NIPSNAP1, RBM12B, CALR, PRKCI, EIF4A1, MATR3, HADHB, RTCB, CFL1, YWHAZ, SSBP1, HNRNPH2,
HNRNPA0, THSD7B, FASN, SNRNP200, CLINT1, RRP1, PRDX6, HNRNPC, FLCN, CBS, ADAMTS18, SMARCB1, AGO3, KHDRBS1, TRIM41, FBL, RBM3, NEK9, TSR2, SAMHD1, PCMT1, MYCBP2, XRN2, MRPS14, COPB1,
PCBP1, DDX20, RCN2, PRDX3, ADAMTS19, PCNA, FAU, HNRNPH1, ADAMTS16, ATG4B, SQSTM1, SBSPON, TSR1, PABPC1, SDHB, TRIM21, SFPQ, TIMM50, F8, PRPF6, CNOT10, STK3, TMEM160, ADAMTSL1, SRSF7,
SPON2, KRT5, RSL1D1, FLNC, KIF7, FYCO1, PHGDH, CNOT1, NEDD4, HNRNPUL1, RPS20, NME1, DNAJA1, AMPD1, PSMB5, NPM1, HSPA1L, SET, CCT2, ELAVL1, SNRPG, RPS5, AIFM1, WDFY3, PLOD3,
SMARCC2, ATG7, KCNH2, BUB3, ILF2, TCP1, CFP, S100A9, HSD17B10, DHX15, RPL36, HSP90AA1, KLHL23, YBX3, UNC80, SRP9, LGMN, KYAT3, CLTCL1, EEF1B2, IQCB1, RASSF1, PDXK, HNRNPA2B1, SNRPD1,
EEF1A2, PPP1CC, LLGL1, DLD, H2AZ2, HNRNPCL1, DENND3, GPC4, UBA52, ACTBL2, ATXN7L2, RPS17, KRT14, RPL22, RFC5, DDX3X, SF3B3, DDX1, WDR77, U2SURP, HNRNPU, NSMAF, CAD, DLAT, HSPA4,
SEC61A1, RPL5, THBS1, GABARAP, YTHDF2, YWHAQ, SRSF1, NUP214, ADAMTS8, DAZAP1, SUPT7L, SEC24B, SRSF9, RAB3GAP2, RPL38, USP27X, NEK1, PLRG1, HSP90AB2P, NUP88, TUBA4A, CYP2C8, TXN, PKM, MTHFD1,
FUS, KRT16, H1-2, RNPS1, BRIX1, PDCD6IP, EIF5A, NOP2, MCCC2, RPL21, NIPSNAP2, TEFM, RPLP1, DHX8, ADAMTSL2, FOXK1, THSD7A, STRBP, MTHFD1L, DEDD, PRKAG1, HSPA5, TUFM, DNAAF4, IARS1,
PWP1, ADAMTS6, SNRPE, YBX1, ADAMTS20, THSD1, MTAP, CTPS1, DDX21, SRPX, TARDBP, FNIP1, PRPF38B, ADAMTSL3, GAR1, H2BC13, ADAMTS17, RBM22, RPL10A, PDCD6, TFG, HNRNPAB, KBTBD6, RPLP0, RUVBL2,
RPS6, RPL10L, PREPL, NUDT16L1, TRA2A, EEF2, VIM, ADAMTS1, SNRPD3, PRDX4, SLC25A13, DDX27, SRSF10, RUVBL1, TAF9, STBD1, SRSF5, PDIA6, MIF, HSPA8, IGF2BP2, ATP5F1B, TUBA3C, ADAMTS7, RPL7L1,
BCKDHA, KRT10, HSPA7, HADHA, SIRT1, ADAMTS9, KAT2A, FTSJ3, SPTAN1, HACD3, HSPB1, CSTB, HLA-B, ENO1, HNRNPF, EEF1A1, TAF15, ATG3, DDB1, PRPF39, TUBB1, HPRT1, RPS4X, BEND5, SRSF2,
TBC1D15, ADAMTS3, RPS9, PEF1, RPL11, RPS24, TOP1, SRSF3, TECR

Set: POFUT2
protein O-fucosyltransferase 2. Fucose is typically found as a terminal modification of branched chain glycoconjugates, but it also exists in direct O-linkage to serine or threonine residues within cystine knot motifs in epidermal growth factor (EGF; MIM 131530)-like repeats or thrombospondin (THBS; see MIM 188060) type-1 repeats. POFUT2 is an O-fucosyltransferase that use THBS type-1 repeats as substrates (Luo et al., 2006 [PubMed 16464857]).[supplied by OMIM, Mar 2008] (NCBI Entrez Gene Database, 23275)
Link: http://www.ncbi.nlm.nih.gov/gene/23275
